Relations of Homo sapiens SOX14 in curated interaction databases, through Pathway Commons

SOX14 interacts with APBB1 (IntAct) [PMID 32814053]; ATXN1 (IntAct) [PMID 32814053]; ATXN3 (IntAct) [PMID 32814053]; CCL1 (IntAct) [PMID 33179750]; CCL26 (IntAct) [PMID 33179750]; CRX (IntAct/BioGRID) [PMID 32296183]; CSF2 (IntAct) [PMID 33179750]; CXCL10 (IntAct) [PMID 33179750]; CXCL5 (IntAct) [PMID 33179750]; FOXH1 (IntAct/BioGRID) [PMID 32296183]; GRN (IntAct) [PMID 32814053]; HTT (IntAct) [PMID 32814053]; IFNA8 (IntAct) [PMID 33179750]; IL15 (IntAct) [PMID 33179750]; IL17F (IntAct) [PMID 33179750]; IL25 (IntAct) [PMID 33179750]; KRTAP15-1 (IntAct/BioGRID) [PMID 32296183]; NAIF1 (IntAct/BioGRID) [PMID 25416956, 31515488]; NR3C1 (IntAct) [PMID 32814053]; PF4V1 (IntAct) [PMID 33179750]; PSEN2 (IntAct) [PMID 32814053]; ROR2 (IntAct/BioGRID) [PMID 32296183]; SOX2 (IntAct/BioGRID) [PMID 26186194, 28514442, 33961781, 34732716]; SPMIP9 (IntAct/BioGRID) [PMID 32296183]; TERT (IntAct) [PMID 31481462].
SOX14 interacts with TGM2 (IntAct) [PMID 32814053]; TNFSF10 (IntAct) [PMID 33179750]; TNFSF14 (IntAct) [PMID 33179750]; TNFSF4 (IntAct) [PMID 33179750]; TNFSF9 (IntAct) [PMID 33179750]; TRIM54 (IntAct/BioGRID) [PMID 31391242]; UQCRC1 (IntAct) [PMID 32814053]; VENTX (IntAct/BioGRID) [PMID 32296183]; XCL2 (IntAct) [PMID 33179750]; ZDHHC17 (IntAct/BioGRID) [PMID 24705354].